CHIME syndrome
Homo sapiens, Alliance of Genome Resources disease annotations

A syndrome characterized by colobomas, congenital heart defects, migratory ichthyosiform dermatosis, intellectual disability, and ear anomalies that has material basis in homozygous or compound heterozygous mutation in the PIGL gene on chromosome 17p11.2.

Identifier: DOID:0112152
Synonyms: CHIME; coloboma, congenital heart disease, ichthyosiform dermatosis, impaired intellectual development, and ear anomalies syndrome; coloboma, congenital heart disease, ichthyosiform dermatosis, intellectual disability, and ear anomalies (CHIME) syndrome; coloboma-congenital heart disease-ichthyosiform dermatosis-intellectual disability-ear anomalies syndrome; coloboma, congenital heart disease, ichthyosiform dermatosis, mental retardation, and ear anomalies syndrome; congenital disorder of glycosylation due to PIGL deficiency
Parent terms: is a autosomal recessive disease; is a intellectual disability; is a coloboma; is a congenital heart disease; is a ichthyosis; is a Neurocutaneous Syndromes; is a Conductive Hearing Loss
Evidence codes: IAGP association of genotype and phenotype

Associated genes (1):
- PIGL (phosphatidylinositol glycan anchor biosynthesis class L): implicated, IAGP PMID:22444671; IAGP
